Kinase: TBK1 (TANK binding kinase 1)
Organism: Homo sapiens
Source: KEA3, The Kinase Library library
Content: substrates predicted from peptide-array kinase motifs

Predicted substrates (753):
ABCA2, ABL2, ACACB, ACTA1, ACTA2, ACTB, ACTC1, ACTG1, ACTN3, ACVRL1, ADCYAP1R1, ADD3, ADGRA2, ADGRL2, ADH5, ADNP, ADRM1, AEBP2, AGL, AHCTF1, AHNAK, AIFM1, AKAP12, AKAP13, AKNA,
AKT2, ALPK3, ALS2, ANAPC1, ANK2, ANKHD1, ANKLE2, ANKRD13D, ANKS1A, ANLN, ANO1, ANXA2, AP5Z1, APOBR, APP, ARAP3, ARHGAP17, ARHGAP21, ARHGAP22, ARHGAP31, ARHGAP32, ARHGAP39, ARHGAP6, ARHGEF10, ARHGEF11,
ARHGEF12, ARHGEF17, ARHGEF7, ARID1A, ARID1B, ARL6IP4, ARMCX3, ARPC1A, ARVCF, ASAP1, ATAD2, ATN1, ATP2A2, ATP6V0A2, ATRIP, ATRX, ATXN2L, AXIN1, BAIAP2, BARD1, BAZ2A, BBC3, BCAS1, BCL11A, BCL2L13,
BCL9L, BEGAIN, BICD2, BIVM-ERCC5, BLM, BLTP1, BMPR2, BNIP1, BRAF, BRD2, BRD4, BRD8, BRF1, BRPF3, BTBD9, C2CD3, CA3, CALCOCO2, CAMSAP1, CAPS, CARD11, CARMIL1, CARMIL2, CARS1, CASP8,
CASP8AP2, CASP9, CAVIN2, CBL, CCAR2, CCDC18, CCDC86, CCDC88A, CCDC88C, CCNE1, CCT2, CD2BP2, CDC25B, CDC26, CDC42BPG, CDC42EP1, CDCA7L, CDH1, CDKN2AIP, CDR2L, CDV3, CELSR3, CENPC, CENPF, CENPQ,
CEP131, CEP152, CEP164, CEP170, CEP170B, CEP192, CEP97, CERT1, CFAP410, CFAP418, CFLAR, CFTR, CHAF1B, CHAMP1, CHGB, CIC, CKAP4, CKM, CLMP, CLUH, CNNM3, CNOT12, COPA, CREBBP, CREM,
CRTC2, CRYBG1, CSTF2T, CTNND1, CUX1, CXXC1, CYLD, CYTIP, DAB2IP, DACT3, DAGLA, DCAF10, DCAF5, DCP1B, DDX23, DDX24, DEK, DENND1C, DGKZ, DIABLO, DIDO1, DMTN, DMWD, DNTTIP2, DOCK10,
DOCK11, DOCK5, DOCK6, DOK3, DSG2, DSP, DST, DTX3L, DVL1, DVL3, ECT2, EDC4, EDNRA, EHBP1, EHBP1L1, EIF4G2, EIF6, EMD, ENTREP1, EPHA7, EPN3, EPRS1, EPS15L1, EPS8L1, ERBIN,
ERCC5, ERRFI1, ESPNL, ESYT1, ETAA1, EXOC1, EXOC3L2, EXPH5, EZHIP, FAM110C, FAM124B, FAM171A1, FAM219A, FAM53B, FAM91A1, FANCA, FANCD2, FANCE, FARP2, FBN1, FBXO5, FEZ1, FGD5, FKBP4, FLNA,
FLNB, FLNC, FLYWCH1, FMNL1, FNTA, FOXK1, FOXO1, FRMD4A, FRS2, FUBP1, GAB2, GART, GAS2L3, GEMIN5, GFI1, GIT1, GIT2, GOLGA3, GOLGB1, GPR39, GPSM3, GRAMD2B, GRB10, GRM5, GSN,
GSTP1, GTF2F1, GTF2I, GTF3C6, GTPBP1, H1-5, HASPIN, HDAC7, HECTD1, HINT1, HIVEP2, HLA-E, HMGCR, HNRNPH2, HNRNPU, HOOK2, HSP90AB1, HTATSF1, HTT, HUWE1, IDH3B, IFNGR1, IKBKB, IKZF2, ILF3,
IMMT, IMPDH2, INF2, INO80, INO80D, INPP5D, INSR, IPCEF1, IQGAP3, IQSEC2, IRF3, ISOC2, ITCH, ITGA2B, ITGA4, ITGB4, ITPR1, ITPR2, ITPR3, ITPRID2, JAK1, JCAD, JMJD1C, KANK2, KANSL1,
KAT7, KCTD3, KDM1A, KDM2A, KDM4B, KDM4C, KIAA0930, KIAA1217, KIAA1671, KIDINS220, KIF14, KIF21A, KLC4, KLHDC7B, KNL1, KRI1, L1CAM, L3MBTL2, LAS1L, LAT2, LBH, LGR5, LIMA1, LIMCH1, LIME1,
LMNA, LMNB2, LMO7, LOC102724159, LRCH2, LRCH4, LRFN1, LRIF1, LRP6, LRRFIP2, LRWD1, LYST, MACIR, MADCAM1, MAFA, MAGI3, MAP1A, MAP1B, MAP1S, MAP2, MAP2K2, MAP3K11, MAP3K20, MAP3K4, MAP3K8,
MAP4, MAP4K1, MARK1, MAST3, MATR3, MCC, MCM9, MCMBP, MDC1, MDH2, MDM2, MEFV, MEX3B, MICAL1, MIGA1, MISP, MITF, MKI67, MLLT6, MLPH, MPIG6B, MPRIP, MSANTD2, MSANTD4, MSLN,
MTA2, MTF2, MTMR4, MUC1, MVP, MYBL2, MYCBP2, MYH1, MYH10, MYH2, MYH4, MYH6, MYH7, MYH8, MYO5B, MYO9A, MYO9B, MYOM1, MYOM2, N4BP3, NASP, NAT10, NAV1, NBEA, NCAPD3,
NCAPH2, NCOA3, NCOR1, NCOR2, NDE1, NEB, NECAP2, NEDD4, NEDD4L, NELFE, NES, NEXN, NFATC2, NHSL1, NHSL3, NKD1, NOL8, NOP2, NOP56, NOTCH2, NPR1, NRCAM, NUCLEOLIN, NUP107, NUP155,
NUP35, NUP42, NUP50, NUP98, NUPR1, OBI1, OBSCN, OCLN, OFD1, OGA, OPTN, ORC4, OSBPL8, PAG1, PAK2, PALB2, PALM2AKAP2, PARD3B, PARP4, PATL1, PCIF1, PCM1, PCNT, PCSK7, PDCD11,
PDLIM1, PDLIM4, PDPK1, PDXDC1, PDZD2, PDZD8, PEAK1, PEBP1, PELI1, PER2, PGK1, PGK2, PHACTR4, PHF12, PHF14, PHF20, PHLDB1, PHLPP1, PHTF2, PI4KB, PIAS1, PIBF1, PIEZO2, PIK3R1, PKN2,
PLEC, PLEKHA7, PLEKHG1, PLEKHG3, PLEKHM1, PLK1, PLPP2, PMS2, PNISR, PNN, PNPLA7, POLR1G, POLR3E, POTEE, POTEF, POTEI, POTEJ, PPIA, PPP1R12A, PPP1R13L, PPP1R15B, PPP1R18, PPP1R3D, PPP2R1A, PPP6R2,
PPRC1, PRKCA, PRKCB, PRKD2, PRKN, PROX1, PRRC2A, PRUNE1, PTK2, PTPN11, PTPN12, PTPN13, PTRH2, PWP2, RAB11FIP1, RAB11FIP2, RAB5A, RABGAP1L, RAD9A, RAI1, RAI14, RALA, RALGPS2, RANBP10, RANBP2,
RAP1GAP, RAP2A, RAP2B, RAP2C, RAPGEF2, RARA, RASAL2, RASEF, RASSF1, RASSF3, RB1CC1, RBBP8, RBM10, RBM15, RC3H2, RELA, REM1, RFC1, RFLNB, RFTN1, RGS19, RGS3, RICTOR, RIN2, RIPK3,
RNF11, RNF214, RNF31, RPA1, RPS6KC1, RRAGC, RRP1B, RRP8, RSBN1L, RSF1, RSRC1, RUNX1, RUNX2, RXRA, S100A11, SACK1F, SAFB, SBNO1, SCAF1, SCARF2, SCLT1, SCYL2, SDC1, SDCBP, SDHA,
SDK2, SEC14L5, SEC61A1, SEMA4B, SEMA6B, SEMA6C, SEPTIN11, SEPTIN6, SF3A2, SF3B1, SGO2, SH2D3C, SH3BP1, SH3KBP1, SH3PXD2A, SH3PXD2B, SHANK3, SHCBP1, SHROOM1, SHROOM3, SIK2, SIK3, SIPA1L1, SLC12A7, SLC25A23,
SLC2A4, SLC30A1, SLC51B, SLC6A15, SLU7, SMAD3, SMAD5, SMN1, SMN2, SMPD3, SNAPC4, SNX14, SNX29, SORBS1, SORBS2, SOX13, SP1, SPAG9, SPATA18, SPATS2L, SPECC1, SPEG, SPIRE2, SQSTM1, SRC,
SRGAP1, SRPRB, SRRM2, SSH1, SSH2, SSX2IP, STARD10, STAT2, STBD1, STEAP2, STIM1, STIM2, STK10, STK11IP, STOML2, STRIP1, SUGP2, SUPT16H, SUPT6H, SVIL, SYNE1, SYNE2, SYNPO, SYNPO2, SYTL2,
TACC1, TAF7, TAF9, TAGLN, TANC1, TBC1D10B, TBK1, TBXA2R, TCF20, TCF3, TCOF1, TDRD7, TERF2IP, TESK1, TFIP11, TGS1, THRAP3, TICRR, TLE7, TLN1, TMC5, TMED8, TMEM115, TMEM169, TMEM63C,
TNIP1, TNRC18, TNS1, TP53BP1, TP73, TPRN, TRAF2, TRAF7, TRAFD1, TRIM27, TRIM28, TRIM33, TRIM56, TRIM65, TRPC3, TRPM4, TRPM7, TSC2, TSC22D4, TSHZ1, TSHZ3, TTBK2, TTN, TUBA1A, TUBA1B,
TUBA1C, TUBA3C, TUBA3D, TUBA3E, TUBA4A, TUBG1, TYR, U2SURP, UBAP2L, UBL7, UBQLN4, UIMC1, ULK1, USP15, USP24, USP32, USP37, USP39, USP43, USP8, UVSSA, VAV1, VEPH1, VIRMA, VPS13D,
WARS1, WBP1L, WDCP, WDFY3, WDR33, WDR55, WDR59, WEE1, WNK1, WRAP53, WWTR1, XIAP, XIRP2, XRCC4, YAF2, YAP1, ZBTB37, ZC3H13, ZCCHC24, ZDHHC5, ZKSCAN1, ZNF384, ZNF462, ZNF598, ZNF800,
ZNF831, ZSCAN25, ZYX
